# ferric iron binding

Organism: Macaca mulatta
Source: Gene Ontology annotations
Aspect: molecular function
Evidence codes: IBA biological aspect of ancestor; IEA electronic annotation

Binding to a ferric iron ion, Fe(III).

Genes annotated directly (3):
- TF (transferrin): enables, IEA
- FTH1 (ferritin heavy chain 1): enables, IEA; IBA
- MIOX (myo-inositol oxygenase): enables, IEA

Genes annotated directly: enables, IBA; IEA (7):
LOC707011 FTMT ACP5 FTL FXN FTHL17 A0A5F8AH36

Identifier: GO:0008199
Parent terms: is a iron ion binding
